# IL2DR

Organism: Caenorhabditis elegans
Source: WormBase anatomy annotations

Inner labial neuron

Genes expressed here (60):
- ace-3 (Carboxylic ester hydrolase): WBPaper00049020 | enriched, WBPaper00061340
- ace-4 (Carboxylic ester hydrolase): WBPaper00049020
- arrd-4 (Arrestin C-terminal-like domain-containing protein): WBPaper00060815
- asic-2 (Degenerin-like protein asic-2): WBPaper00053550 | enriched, WBPaper00061340; WBPaper00061651; WBPaper00065841
- ccpp-1 (Cytosolic carboxypeptidase 1): WBPaper00040278
- cfi-1 (AT-rich interactive domain-containing protein cfi-1): WBPaper00005226 | enriched, WBPaper00061340; WBPaper00061651; WBPaper00065841
- cha-1 (Choline O-acetyltransferase): WBPaper00044605
- che-2 (WD_REPEATS_REGION domain-containing protein): WBPaper00003761 | enriched, WBPaper00061340; WBPaper00065841
- cho-1 (High-affinity choline transporter 1): WBPaper00044605; WBPaper00049020 | enriched, WBPaper00061651
- cil-7 (CILiary localization): WBPaper00046900 | enriched, WBPaper00061340; WBPaper00061651; WBPaper00065841
- clhm-1 (Calcium homeostasis modulator protein): WBPaper00043972 | enriched, WBPaper00061651; WBPaper00065841
- daf-1 (Cell surface receptor daf-1): WBPaper00004282
- daf-19 (RFX-like transcription factor daf-19): WBPaper00037652 | enriched, WBPaper00061340; WBPaper00061651
- daf-25 (Dauer abnormal formation protein 25): WBPaper00037836
- daf-37 (G-protein coupled receptor daf-37): WBPaper00041157
- daf-38 (G-protein coupled receptor daf-38): WBPaper00041157
- ddn-1 (Protein containing ALS2cr12 (ALS2CR12) signature): WBPaper00053550
- des-2 (Acetylcholine receptor DES-2-like protein;Acetylcholine receptor subunit alpha-type des-2): WBPaper00003338
- dma-1 (LRRCT domain-containing protein): WBPaper00060449
- dop-3 (Dopamine receptor 3): WBPaper00060815
- dop-6 (G-protein coupled receptors family 1 profile domain-containing protein): WBPaper00050525; WBPaper00060815
- dyf-3 (Clusterin-associated protein 1 homolog): WBPaper00024960 | enriched, WBPaper00061340; WBPaper00061651; WBPaper00065841
- egl-2 (Potassium voltage-gated channel protein eag): WBPaper00003771 | enriched, WBPaper00061340; WBPaper00065841
- enpp-1 (Ectonucleotide pyrophosphatase/phosphodiesterase C27A7.1;NUC domain-containing protein): WBPaper00062669
- exc-7 (RRM domain-containing protein): WBPaper00058767 | enriched, WBPaper00061340
- flp-32 (FMRF-Like Peptide): WBPaper00060815 | enriched, WBPaper00061651; WBPaper00065841
- gcy-19 (Guanylate cyclase): WBPaper00027174
- klp-6 (Kinesin-like protein): WBPaper00025021; WBPaper00060815 | enriched, WBPaper00061340; WBPaper00061651; WBPaper00065841
- lag-2 (Protein lag-2): WBPaper00031997
- lgc-38 (Gamma-aminobutyric acid receptor subunit beta): WBPaper00050266
- lgc-53 (Neur_chan_memb domain-containing protein): WBPaper00050525
- lin-41 (Protein lin-41): WBPaper00061922
- lys-1 (Lysozyme-like protein 1): WBPaper00005382
- mapk-15 (Mitogen-activated protein kinase 15): WBPaper00051560; WBPaper00053550 | enriched, WBPaper00061340
- ncr-1 (NPC intracellular cholesterol transporter 1 homolog 1): WBPaper00024550 | enriched, WBPaper00065841
- nphp-2 (ANK_REP_REGION domain-containing protein): WBPaper00040842 | enriched, WBPaper00061340; WBPaper00065841
- npr-10 (G-protein coupled receptors family 1 profile domain-containing protein): WBPaper00061871
- npr-5 (G-protein coupled receptors family 1 profile domain-containing protein): WBPaper00033064
- oig-1 (Immunoglobulin domain-containing protein oig-1): uncertain
- osm-3 (Osmotic avoidance abnormal protein 3): WBPaper00002154 | enriched, WBPaper00061340; WBPaper00061651; WBPaper00065841
- osm-6 (Intraflagellar transport protein 52 C-terminal domain-containing protein): WBPaper00002980 | enriched, WBPaper00061340; WBPaper00065841
- osm-9 (Ion transport domain-containing protein): WBPaper00002930
- pnc-1 (nicotinamidase): WBPaper00045161 | enriched, WBPaper00061340; WBPaper00061651
- rab-28 (Ras-related protein Rab-28): WBPaper00059362 | enriched, WBPaper00061340
- sax-7 (Fibronectin type-III domain-containing protein;Neuroglian): enriched, WBPaper00061340 | uncertain
- sox-2 (HMG box domain-containing protein;Transcription factor sox-2): WBPaper00047042; WBPaper00048517 | enriched, WBPaper00061340; WBPaper00061651; WBPaper00065841
- spg-20 (Inheritance of peroxisomes protein 1): WBPaper00053550
- srab-12 (Serpentine Receptor, class AB (class A-like)): WBPaper00024667
- srg-5 (Serpentine receptor class gamma-5): WBPaper00053510
- srh-71 (Serpentine Receptor, class H): WBPaper00053510
- srr-7 (Gustatory receptor): WBPaper00053510
- tba-6 (Tubulin alpha chain): WBPaper00036195 | enriched, WBPaper00061340; WBPaper00061651; WBPaper00065841
- tcl-2 (T-cell defective protein 2): WBPaper00005832
- top-1 (DNA topoisomerase 1): WBPaper00040927
- ttll-11 (Tubulin polyglutamylase ttll-11): WBPaper00053343 | enriched, WBPaper00061340; WBPaper00065841
- unc-17 (Vesicular acetylcholine transporter unc-17): WBPaper00044605; WBPaper00049020; WBPaper00060815
- unc-39 (Homeobox protein unc-39): WBPaper00060815 | enriched, WBPaper00061340; WBPaper00065841
- unc-5 (Netrin receptor unc-5): WBPaper00003924
- unc-86 (Transcription factor unc-86): WBPaper00001357; WBPaper00060123; WBPaper00060815 | enriched, WBPaper00061340; WBPaper00061651; WBPaper00065841
- unc-9 (Innexin;Innexin unc-9): WBPaper00034741

Genes expressed here: WBPaper00060123 (12):
ceh-100, ceh-21, ceh-30, ceh-38, ceh-39, ceh-41, ceh-44, ceh-48, ceh-58, ceh-74, ceh-82, ceh-88

Genes expressed here: enriched, WBPaper00061340 (147):
K07C11.10, glr-8, nhr-44, xbx-4, C04A11.2, C05E11.3, pgal-1, rop-1, hhat-2, rig-3, hsd-2, nhr-63, lfi-1, W05H12.1, nlp-48, cle-1, Y17D7B.10, W06F12.3, nhr-112, lagr-1, chtb-3, F55D12.1, F41E7.9, mksr-1, cutl-15,
cat-6, dop-5, F13E9.11, pdxk-1, gogo-1, marc-3, che-13, K11H12.7, gasr-8, F19G12.3, wrk-1, W02F12.2, C30A5.16, kola-3, cka-2, fkh-8, ncam-1, C02B10.3, C29F7.3, F45E1.1, F48E3.9, rig-5, bbln-1, K07F5.8, zmp-5,
F46C5.2, F19G12.11, ceh-31, M110.9, Y102A11A.2, nrx-1, ceh-8, C25E10.5, tmem-107, cfap-20, R01H2.8, nhr-143, gst-11, ccdc-149, bbs-1, H03A11.2, mksr-2, C37C3.17, dyf-19, F58A6.2, dyf-6, rom-2, AH9.6, C43H6.6, npr-43,
ZK813.5, npr-16, sad-1, lgc-47, aqp-12, agr-1, F26A1.3, cdka-1, ZK287.1, sym-3, lhpp-1, nssp-32, F30F8.5, C05G5.5, bre-1, ric-19, ZK816.1, tbc-7, Y102A11A.9, nlp-6, glb-23, F44E2.10, nhr-50, D1081.6, M01A8.1,
C09D4.1, F36D4.1, C54G6.2, C44B11.1, nssp-56, ZK757.2, M01D1.12, Y64G10A.7, T10B5.4, arl-13, dyf-7, tmem-218, his-35, unc-53, nhr-154, C08F1.8, acbp-7, C33A12.3, shw-3, C06E7.2, amt-2, F47D12.7, C17H12.10, Y38E10A.2, tpan-1,
dhhc-14, W06F12.2, F48E8.8, R102.2, C36B1.11, C31H2.14, tmem-138, Y50C1A.2, M03E7.2, egl-18, xbx-1, nhr-55, C56C10.9, npr-6, tps-2, F49H12.3, cfap-36, Y54G2A.26, talp-3, dylt-2, tmem-17, fmil-1

Genes expressed here: enriched, WBPaper00061340; WBPaper00061651; WBPaper00065841 (52):
- arl-3 (ADP-ribosylation factor-like protein 3)
- arrd-28 (Arrestin C-terminal-like domain-containing protein)
- bbs-5 (BBSome complex member bbs-5)
- bbs-8 (Tetratricopeptide repeat protein 8)
- C24A3.1 (Kinesin-like protein;t-SNARE coiled-coil homology domain-containing protein)
- C27A2.8 (Protein sleepless)
- C33A12.4 (TFIP11)
- C41G7.7 (uncharacterized protein)
- C54H2.4 (uncharacterized protein)
- C56E6.4 (Doublecortin domain-containing protein)
- cah-2 (Putative carbonic anhydrase-like protein 2)
- cdkl-1 (Cyclin-dependent kinase-like 1;cyclin-dependent kinase)
- cepr-104.1 (CEntrosomal Protein Related)
- cepr-104.3 (Centrosomal protein CEP104 N-terminal domain-containing protein)
- che-12 (Crescerin-like protein che-12)
- clc-31 (Claudin family protein)
- clec-194 (C-type lectin domain-containing protein)
- cwp-4 (Coexpressed With Polycystins)
- ddn-2 (Protein sleepless)
- ddn-3 (Cysteine-rich transmembrane domain-containing protein)
- F02D8.4 (Peptidase M14 domain-containing protein)
- F09B12.5 (Low-density lipoprotein receptor-related protein 2)
- F14B6.2 (Lactamase_B domain-containing protein)
- F15E6.9 (RING-type domain-containing protein)
- F31F7.2 (VWFA domain-containing protein)
- F48E3.2 (Major facilitator superfamily (MFS) profile domain-containing protein)
- H12D21.10 (EGF domain-specific O-linked N-acetylglucosamine transferase;Heparan N-sulfatase)
- H13N06.7 (uncharacterized protein)
- hil-7 (Histone H1)
- ift-20 (Intraflagellar transport protein 20 homolog)
- ift-81 (Intraflagellar transport protein 81 homolog)
- jbts-14 (Transmembrane protein 237 homolog)
- K05F1.13 (C2H2-type domain-containing protein)
- K12B6.4 (Conserved plasma membrane protein)
- nhr-213 (Nuclear Hormone Receptor family;Nuclear hormone receptor family member nhr-213)
- nssp-4 (uncharacterized protein)
- nssp-59 (Protein quiver)
- nssp-71 (neuronal small secreted protein)
- nssp-75 (Protein sleepless)
- pacl-1 (Polycystin-Associated Channel-Like)
- poml-1 (PON (paraoxonase) and MEC-6 Like)
- ptp-8 (TYR_PHOSPHATASE_2 domain-containing protein)
- R12H7.4 (G_PROTEIN_RECEP_F2_4 domain-containing protein)
- T01G6.1 (DeHydrogenases, Short chain)
- T06D8.2 (UVR domain-containing protein)
- T08G11.3 (uncharacterized protein)
- T08G5.1 (Titin)
- T10B10.8 (Nucleotide-diphospho-sugar transferase)
- tbb-4 (Tubulin beta-4 chain)
- W07G1.1 (Doublecortin domain-containing protein)
- Y50D4B.1 (PB1 domain-containing protein;uncharacterized protein)
- zchc-1A (Zinc finger C2HC domain-containing protein zchc-1A)

Genes expressed here: enriched, WBPaper00061340; WBPaper00065841 (61):
- acc-4 (Acetylcholine-gated ion channel acc-4;Ligand-Gated ion Channel)
- bbs-2 (BBSome complex member bbs-2)
- bbs-4 (BBSome complex member bbs-4)
- bbs-9 (Protein pthb1 homolog)
- best-22 (Bestrophin homolog;Bestrophin homolog 22)
- C30A5.10 (uncharacterized protein)
- cah-1 (Alpha-carbonic anhydrase domain-containing protein;Putative carbonic anhydrase-like protein 1)
- CC8.3 (Cysteine-rich transmembrane CYSTM domain-containing protein)
- ccep-290 (uncharacterized protein)
- che-11 (WD_REPEATS_REGION domain-containing protein)
- che-3 (Cytoplasmic dynein 2 heavy chain 1)
- daf-10 (Intraflagellar transport protein 122 homolog)
- degl-1 (DEgenerin Like)
- dyf-1 (Tetratricopeptide repeat protein 30 homolog)
- dyf-13 (Intraflagellar transport protein 56 homolog)
- dyf-18 (Protein kinase domain-containing protein)
- dyf-2 (WD repeat-containing protein dyf-2)
- dyf-5 (Serine/threonine-protein kinase dyf-5)
- egas-4 (EGF-like domain-containing protein)
- egl-23 (Potassium channel domain-containing protein)
- F01E11.3 (uncharacterized protein)
- F40F8.12 (uncharacterized protein)
- F53G12.4 (LisH domain-containing protein)
- F59B10.2 (uncharacterized protein)
- fbxb-69 (F-box associated domain-containing protein)
- ift-139 (Tetratricopeptide repeat protein 21 homolog)
- ift-74 (Intraflagellar transport protein 74 homolog)
- ifta-1 (Anaphase-promoting complex subunit 4-like WD40 domain-containing protein)
- ifta-2 (Intraflagellar transport associated protein 2)
- iglr-3 (Ig-like domain-containing protein)
- K08F8.7 (MARVEL domain-containing protein)
- lgc-20 (Neurotransmitter-gated ion-channel ligand-binding domain-containing protein)
- mec-6 (Mechanosensory abnormality protein 6)
- meic-1 (Gamma-tubulin complex component)
- mig-39 (HAT C-terminal dimerization domain-containing protein;Zinc finger BED domain-containing protein 39)
- mks-1 (MecKel-Gruber Syndrome (MKS) homolog)
- mks-3 (Meckelin)
- mks-5 (Protein fantom)
- mks-6 (C2 domain-containing protein)
- nphp-1 (Nephrocystin-1-like protein)
- nphp-4 (uncharacterized protein)
- nssp-65 (Activin_recp domain-containing protein)
- nssp-73 (Activin_recp domain-containing protein)
- osm-1 (Intraflagellar transport protein osm-1)
- osm-12 (BBSome complex member bbs-7)
- osm-5 (Intraflagellar transport protein 88 homolog)
- osta-1 (Organic solute transporter alpha-like protein 1)
- paf-1 (1-alkyl-2-acetylglycerophosphocholine esterase)
- pfut-1 (GDP-fucose protein O-fucosyltransferase 1)
- R07E5.17 (uncharacterized protein)
- R102.1 (DUF4440 domain-containing protein)
- spe-49 (Dendritic cell-specific transmembrane protein-like domain-containing protein)
- T02G5.3 (EF-hand domain-containing protein)
- T28F2.1 (L-Fucosyltransferase)
- tank-1 (Poly)
- tctn-1 (Tectonic domain-containing protein)
- tmem-231 (Transmembrane protein 231)
- ttm-5 (Putative sphingolipid delta(4)-desaturase/C4-monooxygenase)
- wdr-60 (WD Repeat protein)
- ZC13.2 (uncharacterized protein)
- ZC132.11 (Serpentine Receptor, class Z)

Genes expressed here: enriched, WBPaper00061340; WBPaper00061651 (17):
Y57E12AR.1, mks-2, F11A10.6, inpp-1, sto-5, T24A6.7, pugs-4, tbcb-1, F59G1.4, C01G5.25, clc-6, ptl-1, tppp-1, ugt-50, E02A10.3, fbxa-13, F37C4.5

Genes expressed here: enriched, WBPaper00061651 (46):
nlp-9, flp-16, cab-1, T23F2.3, hsp-90, plp-1, D1081.4, C06B3.6, avr-14, hsp-25, C32D5.8, F38B7.3, R13H4.5, ZC487.1, zip-2, nssp-57, crt-1, tag-322, cah-6, cysl-1, melo-1, C34B4.3, T19D12.6, pghm-1, F46G11.4,
hex-2, F02E11.7, ndua-8, hot-9, rfip-1, tmem-135, cepr-104.2, glb-20, cla-1, flp-5, F30A10.3, osta-2, ins-18, rps-10, ZK1320.13, tni-1, F49E2.5, F54G2.1, rpl-19, unc-54, nssp-15

Genes expressed here: enriched, WBPaper00061651; WBPaper00065841 (25):
- C30F2.2 (RING-type domain-containing protein)
- degl-2 (DEGenerin channel-Like)
- oac-57 (Acyl_transf_3 domain-containing protein)
- nssp-14 (uncharacterized protein)
- C18G1.8 (L-Fucosyltransferase)
- unc-103 (Cyclic nucleotide-binding domain-containing protein;Potassium voltage-gated channel unc-103)
- Y6B3B.7 (Activin_recp domain-containing protein)
- C16D9.5 (Alpha-1,6-mannosyl-glycoprotein 6-beta-N-acetylglucosaminyltransferase)
- F10E9.1 (uncharacterized protein)
- B0252.5 (uncharacterized protein)
- egas-1 (EGF-like domain-containing protein)
- nlp-43 (Neuropeptide-Like Protein)
- cpna-4 (Copine C-terminal domain-containing protein)
- flp-11 (SPLDEEDFAPESPLQ-amide)
- ZK616.1 (RRM domain-containing protein)
- M7.8 (aralkylamine N-acetyltransferase)
- nekl-4 (Serine/threonine-protein kinase D1044.8)
- C50D2.6 (CPG4 domain-containing protein)
- parg-2 (Poly(ADP-ribose) glycohydrolase 2)
- C18F10.2 (WSN domain-containing protein)
- del-4 (Amiloride-sensitive sodium channel)
- swt-4 (Sugar transporter SWEET)
- C49G7.12 (Glycosyltransferase family 17 protein)
- best-9 (Bestrophin homolog 9)
- znf-474 (C2HC/C3H-type domain-containing protein)

Genes expressed here: enriched, WBPaper00065841 (107):
glb-28, F15H10.7, fmi-1, F28G4.4, C33B4.4, otpl-4, egas-2, F14H3.15, srh-280, srd-49, gtnt-1, warf-1, grl-8, B0024.15, nssp-8, maph-9, sms-5, snt-5, abu-2, nssp-66, egas-3, C09H10.4, anr-7, cng-1, glc-4,
glc-3, npr-37, gei-13, ptr-25, nssp-87, oac-48, C03C11.1, C52B11.5, fut-5, F26F2.10, npr-45, Y45G12C.1, B0496.11, Y39E4B.5, Y113G7A.14, C56E10.3, C06E1.7, ins-1, gtnt-11, elo-9, tat-6, ZK994.6, ctg-2, oac-8, srh-39,
nlp-69, R12C12.9, Y75B8A.33, gtnt-10, gst-40, R05G6.1, C06A8.6, F22F4.4, nhr-225, rabr-2, fut-6, F28B4.4, fbxa-88, C16D9.3, R10E9.2, fbxa-18, fbxa-100, F28G4.3, cwp-2, F58E6.11, Y73B6A.2, aman-3, sptl-2, tbx-2, T20B12.4,
F59A7.14, ins-15, M110.8, dmsr-6, trf-2, ZK1055.2, C04E6.12, B0563.7, glb-13, R12B2.3, C05B5.4, F14D7.8, Y60A9.1, T05F1.7, flp-14, F13H10.9, Y39G8C.2, R03G8.6, inx-3, bre-2, F02C12.2, M7.12, nssp-68, F47B8.10, Y55F3C.13,
F37C12.14, F54G2.2, Y53G8AM.4, mihp-1, C05G5.7, F57B1.6, oac-19

Identifier: WBbt:0004543
Parent terms: is a IL2 neuron; is a head neuron; part of IL sensillum dorsal right; part of anterior ganglion (post)
